Phenotype: Ventouse delivery
Species: Homo sapiens
Database: Human Phenotype Ontology gene annotations
Description: Delivery of newborn by means of a ventouse, a vacuum device used to assist the delivery of a baby when the second stage of labor has not progressed adequately.
Identifier: HP:0011412
Synonyms: Vacuum extraction; Vacuum-assisted vaginal delivery
Parent terms: is a Abnormal delivery

Genes with this phenotype in their diseases (4):
- EEF1A2 (eukaryotic translation elongation factor 1 alpha 2): autosomal dominant intellectual developmental disorder 38 (OMIM:616393, 1/2)
- RNU2-2 (RNA, U2 small nuclear 2): developmental and epileptic encephalopathy 119 (OMIM:621304, 1/1)
- SATB1 (SATB homeobox 1): KOHLSCHUTTER-TONZ SYNDROME-LIKE (OMIM:619229, 4/25)
- SLC6A5 (solute carrier family 6 member 5): hyperekplexia 3 (OMIM:614618, 1/6)
